# Poor Drug Metabolism, CYP2D6-Related

Organism: Rattus norvegicus
Source: Rat Genome Database disease ontology annotations
Evidence codes: ISO sequence orthology

Genes annotated directly (1):
- Cyp2d4 (cytochrome P450, family 2, subfamily d, polypeptide 4): ISO from CTD; ISO from OMIM; ISO from ClinVar PMID:15159443

Identifier: DOID:9002295
Parent terms: is a inherited metabolic disorder
